Disease: dengue disease
Species: Xenopus laevis
Database: Alliance of Genome Resources disease annotations
Description: A viral infectious disease that results in infection, has material basis in Dengue virus (Orthoflavivirus denguei), which are transmitted by Aedes mosquito bite. The infection has symptom fever, has symptom severe headache, has symptom severe pain behind the eyes, has symptom joint pain, has symptom muscle and bone pain, has symptom rash, and has symptom mild bleeding.
Identifier: DOID:12205
Synonyms: Break Bone Fever; Breakbone Fever; Classical Dengue; Classical Dengue Fever; classic dengue; dengue
Parent terms: is a Flavivirus Infections; is a Viral Hemorrhagic Fevers; is a Arbovirus Infections
Child terms with annotated genes: dengue hemorrhagic fever (5)
Evidence codes: IEA electronic annotation

Associated genes (4):
- f2.L (coagulation factor II, thrombin L homeolog): implicated via orthology, IEA based on F2 (Hsa)
- f2.S (coagulation factor II, thrombin S homeolog): implicated via orthology, IEA based on F2 (Hsa)
- gc.S (group-specific component (vitamin D binding protein) S homeolog): marker via orthology, IEA based on GC (Hsa)
- ido2.L (indoleamine 2,3-dioxygenase 2 L homeolog): marker via orthology, IEA based on IDO1 (Hsa)

Further genes annotated to more specific terms (5):
- slc6a4.L (solute carrier family 6 (neurotransmitter transporter), member 4 L homeolog)
- slc6a4.S (solute carrier family 6 (neurotransmitter transporter), member 4 S homeolog)
- slc6a4l.L (solute carrier family 6 (neurotransmitter transporter), member 4 like L homeolog)
- slc6a4l.S (solute carrier family 6 (neurotransmitter transporter), member 4 like S homeolog)
- tap2.L (transporter 2, ATP-binding cassette, sub-family B (MDR/TAP) L homeolog)
